Curated Gene Ontology annotations of one organism
Evidence codes: EXP inferred from experiment

extracellular region (cellular component, GO:0005576)
- C0HK04 (Clarkitoxin-1): located in, EXP PMID:27164141

Organism: Micrurus clarki
